# CHP-126

Organism: Homo sapiens
Source: Harmonizome dataset Sanger Dependency Map Cancer Cell Line Proteomics
Set type: cell line
Association: gene-cell line associations by differential expression of genes across cell lines
Measurement: protein expression by mass spectrometry

cell line derived from Neuroblastoma Tumour (Cell Model Passports, SIDM00286)

Higher abundance (98):
INTS6, SARM1, LDAH, DTYMK, CTBP2, GPRIN1, AP3D1, TTC33, DPYSL4, UBE4A, LUC7L, GSKIP, IRGQ, MAP1B, RRN3, SPIN1, GKAP1, RBPJ, PHYHIPL, SUMO2, QDPR, LAMA1, TLN2, GTF3C3, NECAB2,
ARPC1A, KCTD12, CSNK1E, CEP170, TERF2, GDI1, MAP2, PAFAH1B3, ZNF428, PLD3, C15orf62, COIL, CDK16, PCYT1B, TBCC, CBX1, CXCL11, SLC4A1AP, ABI2, MIS12, NIF3L1, TSSC4, DDAH2, BCAS3, SMYD3,
UBTF, LUC7L3, CTSH, RUFY3, PBRM1, XPNPEP3, WDR82, MAD2L1, LSM7, OXLD1, CENPV, KCTD15, PRPF31, UBA3, PUS7, GSK3B, KIF5C, NAP1L5, LSM4, SETMAR, CLASP2, ZNF512, MVB12B, STIM1, CNRIP1,
RPRD1A, RNF2, DDX1, VAMP5, CUL3, LANCL1, MORC2, GTF3C1, CACNA2D2, TLE3, CPSF7, KHDRBS3, CHD3, SAMD1, TERF2IP, KLC1, KIF21A, NCBP2, WASF1, XPO5, GPATCH3, TUBB2B, EFR3A

Lower abundance (100):
- SLC25A5 (solute carrier family 25 member 5)
- SQSTM1 (sequestosome 1)
- RBM7 (RNA binding motif protein 7)
- LGMN (legumain)
- APOOL (apolipoprotein O like)
- HMGCL (3-hydroxy-3-methylglutaryl-CoA lyase)
- PYGM (glycogen phosphorylase, muscle associated)
- REXO4 (RNA exonuclease 4)
- SLC25A10 (solute carrier family 25 member 10)
- TMX1 (thioredoxin related transmembrane protein 1)
- ERGIC2 (ERGIC and golgi 2)
- PSTPIP1 (proline-serine-threonine phosphatase interacting protein 1)
- ZBTB21 (zinc finger and BTB domain containing 21)
- SMTN (smoothelin)
- SSR1 (signal sequence receptor subunit 1)
- SLC25A6 (solute carrier family 25 member 6)
- PTBP3 (polypyrimidine tract binding protein 3)
- UTRN (utrophin)
- B2M (beta-2-microglobulin)
- STX7 (syntaxin 7)
- TPRKB (TP53RK binding protein)
- UQCRFS1 (ubiquinol-cytochrome c reductase, Rieske iron-sulfur polypeptide 1)
- DDRGK1 (DDRGK domain containing 1)
- GHITM (growth hormone inducible transmembrane protein)
- STAB1 (stabilin 1)
- GOLGA5 (golgin A5)
- PAPOLG (poly(A) polymerase gamma)
- THRAP3 (thyroid hormone receptor associated protein 3)
- ISCU (iron-sulfur cluster assembly enzyme)
- SCFD2 (sec1 family domain containing 2)
- IDH3A (isocitrate dehydrogenase (NAD(+)) 3 catalytic subunit alpha)
- CABP7 (calcium binding protein 7)
- SDHB (succinate dehydrogenase complex iron sulfur subunit B)
- TMEM179B (transmembrane protein 179B)
- RDH11 (retinol dehydrogenase 11)
- SDHA (succinate dehydrogenase complex flavoprotein subunit A)
- CLCN7 (Cl-/H+ antiporter 7)
- SNUPN (snurportin 1)
- DNAJC3 (DnaJ heat shock protein family (Hsp40) member C3)
- TMOD3 (tropomodulin 3)
- BUD13 (BUD13 spliceosome associated protein)
- LYN (LYN proto-oncogene, Src family tyrosine kinase)
- SRRM1 (serine and arginine repetitive matrix 1)
- HOPX (HOP homeobox)
- F11R (F11 receptor)
- DDX10 (DEAD-box helicase 10)
- DIMT1 (DIM1 rRNA methyltransferase and ribosome maturation factor)
- HDAC1 (histone deacetylase 1)
- SCFD1 (sec1 family domain containing 1)
- TIMM9 (translocase of inner mitochondrial membrane 9)
- PSME1 (proteasome activator subunit 1)
- HCCS (holocytochrome c synthase)
- DAG1 (dystroglycan 1)
- BNIP1 (BCL2 interacting protein 1)
- SSR3 (signal sequence receptor subunit 3)
- CAAP1 (caspase activity and apoptosis inhibitor 1)
- TMED10 (transmembrane p24 trafficking protein 10)
- SLC25A1 (solute carrier family 25 member 1)
- TAGLN2 (transgelin 2)
- ARHGEF1 (Rho guanine nucleotide exchange factor 1)
- OSBP2 (oxysterol binding protein 2)
- RAC1 (Rac family small GTPase 1)
- ANKH (ANKH inorganic pyrophosphate transport regulator)
- EFHD2 (EF-hand domain family member D2)
- SRFBP1 (serum response factor binding protein 1)
- ANXA2 (annexin A2)
- SACK1H (scaffolding CK1 anchoring protein H)
- PSME2 (proteasome activator subunit 2)
- OSTC (oligosaccharyltransferase complex non-catalytic subunit)
- TMEM109 (transmembrane protein 109)
- MRPS25 (mitochondrial ribosomal protein S25)
- HLA-A (major histocompatibility complex, class I, A)
- MRPS18B (mitochondrial ribosomal protein S18B)
- UFL1 (UFM1 specific ligase 1)
- CLPTM1L (CLPTM1 like)
- PAX5 (paired box 5)
- RRBP1 (ribosome binding protein 1)
- SSNA1 (SS nuclear autoantigen 1)
- SYVN1 (synoviolin 1)
- MYO1C (myosin IC)
- EDEM3 (ER degradation enhancing alpha-mannosidase like protein 3)
- HOMER3 (homer scaffold protein 3)
- PEX14 (peroxisomal biogenesis factor 14)
- SUN1 (Sad1 and UNC84 domain containing 1)
- IQGAP1 (IQ motif containing GTPase activating protein 1)
- CTU2 (cytosolic thiouridylase subunit 2)
- LOC100131795
- HEXA (hexosaminidase subunit alpha)
- RHOG (ras homolog family member G)
- ALDH3A2 (aldehyde dehydrogenase 3 family member A2)
- RRP8 (ribosomal RNA processing 8)
- TMED9 (transmembrane p24 trafficking protein 9)
- AK2 (adenylate kinase 2)
- PLIN3 (perilipin 3)
- TSPYL1 (TSPY like 1)
- GSTK1 (glutathione S-transferase kappa 1)
- SUCLG2 (succinate-CoA ligase GDP-forming subunit beta)
- CD2AP (CD2 associated protein)
- CAPZA1 (capping actin protein of muscle Z-line subunit alpha 1)
- SRA1 (steroid receptor RNA activator 1)

Link: https://cellmodelpassports.sanger.ac.uk/passports/SIDM00286
